# spinocerebellar ataxia 28

Organism: Homo sapiens
Source: Rat Genome Database disease ontology annotations
Evidence codes: EXP inferred from experiment; IAGP association of genotype and phenotype; ISO sequence orthology; ISS sequence or structural similarity

An autosomal dominant cerebellar ataxia that is characterized by progressive ataxia, dysarthria, hyperreflexia, ophthalmoparesis, nystagmus and ptosis, and has material basis in mutation in the AFG3L2 gene.

Genes annotated directly (1):
- AFG3L2 (AFG3 like matrix AAA peptidase subunit 2): EXP from CTD; IAGP from ClinVar; IAGP from OMIM; 14 more

Identifier: DOID:0050977
Synonyms: SCA28; spinocerebellar ataxia type 28
Parent terms: is a autosomal dominant cerebellar ataxia
